# positive regulation of chaperone-mediated autophagy

Organism: Sus scrofa
Source: Gene Ontology annotations
Aspect: biological process
Evidence codes: IEA electronic annotation

Any process that activates or increases the frequency, rate or extent of chaperone-mediated protein folding.

Genes annotated directly (1):
- PLK3 (polo like kinase 3): involved in, IEA

Identifier: GO:1904716
Synonyms: up regulation of chaperone-mediated autophagy; up-regulation of chaperone-mediated autophagy; upregulation of chaperone-mediated autophagy
Parent terms: is a positive regulation of autophagy; is a positive regulation of protein catabolic process; is a regulation of chaperone-mediated autophagy
Regulates: positively regulates chaperone-mediated autophagy
